negative regulation of hippo signaling
Homo sapiens, Harmonizome dataset GO Biological Process Annotations 2023

Any process that stops, prevents, or reduces the frequency, rate or extent of hippo signaling. (Gene Ontology, GO_0035331)

Link: http://amigo.geneontology.org/amigo/term/GO_0035331
Set type: biological process
Association: gene-biological process associations from curated gene annotations
Measurement: association by literature curation

Genes (13):
AJUBA, CIT, DLG5, LIMD1, MAP2K3, MAPK14, MARK3, SHANK2, VGLL4, WTIP, WWC1, WWC2, WWC3
